Compound: Permethrin
Species: Homo sapiens
Database: DSigDB
Evidence: approved drug, ChEMBL activity

Targets (2):
- ATM (ATM serine/threonine kinase): Potency 39810.7 nM
- GMNN (geminin DNA replication inhibitor): Potency 5.2 nM
